hsa-miR-191
Homo sapiens, Harmonizome dataset TargetScan Predicted Conserved microRNA Targets

Link: http://www.targetscan.org/cgi-bin/targetscan/vert_70/targetscan.cgi?mirg=hsa-miR-191
Set type: microRNA
Association: target gene-microRNA associations predicted using conserved miRNA seed sequences
Measurement: association by computational motif search

Genes (54):
- TMOD2 (tropomodulin 2)
- TJP1 (tight junction protein 1)
- ZBTB34 (zinc finger and BTB domain containing 34)
- PLCD1 (phospholipase C delta 1)
- SATB1 (SATB homeobox 1)
- SOX4 (SRY-box transcription factor 4)
- LRP8 (LDL receptor related protein 8)
- OXSR1 (oxidative stress responsive kinase 1)
- NEURL4 (neuralized E3 ubiquitin protein ligase 4)
- TMC7 (transmembrane channel like 7)
- CEBPB (CCAAT enhancer binding protein beta)
- WSB1 (WD repeat and SOCS box containing 1)
- TLX3 (T cell leukemia homeobox 3)
- DUSP7 (dual specificity phosphatase 7)
- RNF139 (ring finger protein 139)
- SLC16A2 (solute carrier family 16 member 2)
- ZCCHC14 (zinc finger CCHC-type containing 14)
- TCF7L2 (transcription factor 7 like 2)
- WIZ (WIZ zinc finger)
- SATB2 (SATB homeobox 2)
- MSI1 (musashi RNA binding protein 1)
- SHANK3 (SH3 and multiple ankyrin repeat domains 3)
- BDNF (brain derived neurotrophic factor)
- FUBP3 (far upstream element binding protein 3)
- MAPRE3 (microtubule associated protein RP/EB family member 3)
- AJAP1 (adherens junctions associated protein 1)
- AMMECR1 (AMMECR nuclear protein 1)
- PITPNM3 (PITPNM family member 3)
- ZCCHC24 (zinc finger CCHC-type containing 24)
- ZNF362 (zinc finger protein 362)
- RCC2 (regulator of chromosome condensation 2)
- FZD5 (frizzled class receptor 5)
- MIEF1 (mitochondrial elongation factor 1)
- GLYR1 (glyoxylate reductase 1 homolog)
- LRRC8A (leucine rich repeat containing 8 VRAC subunit A)
- MYEOV (myeloma overexpressed)
- GAP43 (growth associated protein 43)
- CTDSP2 (CTD small phosphatase 2)
- SLC12A5 (solute carrier family 12 member 5)
- BCL11A (BCL11 transcription factor A)
- ATP2B2 (ATPase plasma membrane Ca2+ transporting 2)
- CDK6 (cyclin dependent kinase 6)
- PITPNM2 (phosphatidylinositol transfer protein membrane associated 2)
- SMARCD1 (SWI/SNF related BAF chromatin remodeling complex subunit D1)
- CASK (calcium/calmodulin dependent serine protein kinase)
- AMMECR1L (AMMECR1 like)
- PHC2 (polyhomeotic homolog 2)
- NDST1 (N-deacetylase and N-sulfotransferase 1)
- LIN54 (lin-54 DREAM MuvB core complex component)
- NFIA (nuclear factor I A)
- BNC2 (basonuclin zinc finger protein 2)
- IFFO2 (intermediate filament family orphan 2)
- CALN1 (calneuron 1)
- FOXP4 (forkhead box P4)
